Phenotype: abnormal circulating non-HDL cholesterol level
Species: Mus musculus
Database: Mouse Genome Informatics, Mammalian Phenotype annotations of single-gene genotypes
Description: any anomaly in the amount in the blood of non-HDL cholesterol
Identifier: MP:0020151
Parent terms: is a abnormal circulating cholesterol level
Child terms with annotated genes: abnormal circulating LDL cholesterol level (162); abnormal circulating VLDL cholesterol level (45)

Genes whose perturbation gives this phenotype (4):
- Gpr142 (G protein-coupled receptor 142): Gpr142<tm1Lex>/Gpr142<tm1Lex> PMID:27322810
- Sar1b (secretion associated Ras related GTPase 1B): Sar1b<em1Emle>/Sar1b<+> PMID:33964306; Sar1b<em2Emle>/Sar1b<+> PMID:33964306
- Ilrun (inflammation and lipid regulator with UBA-like and NBR1-like domains): Ilrun<tm1a(KOMP)Wtsi>/Ilrun<tm1a(KOMP)Wtsi> PMID:32912065
- Cldn12 (claudin 12): Cldn12<tm1.1(KOMP)Vlcg>/Cldn12<tm1.1(KOMP)Vlcg> PMID:31511021

Further genes annotated to more specific terms (176):
Ccdc77, Slc25a21, Agtr2, P2ry13, chohr3, Ostm1, Hif1an, Apoa5, Uts2, Saa3, Lrp5, Chohd6, Tm9sf4, Chohd5, Tchp, Trappc9, Sec16b, Lcn2, Nr0b2, Pon1, Wrap53, Cpe, Snx5, Tecr, Cspg4,
Cebpa, Reg3g, Arhgap22, Pah, Kit, Cyb561, Slc2a8, Pon2, Tex261, Samd4, Mta3, Aldh2, Npc1l1, Akap9, Nr1d1, Usp11, Bmal1, Adipor2, Eps15, Irgm1, Scarb1, Wdtc1, Cdca8, Gpihbp1, Ces1g,
Apoc3, Prkab1, Ferry3, Slc29a3, Mogat2, Ltbp1, Tmem41b, Wdr47, Samd1, Ldlr, Snx8, Mttp, Smyd2, Prlhr, Gt(ROSA)26Sor, Ldlrap1, Apoe, Uox, Echdc1, Abca8b, Esco1, Malrd1, Angptl3, Pltp, Scp2,
Stard4, Nr2c2, Sec14l2, Gpr82, Flvcr2, Lmna, Lep, Mir122, Alox5, chohr2, Duoxa2, Fgd4, Slc3a1, Nr0b1, Csnk1g3, Ccdc92, Pla2g12b, Txnip, Mta1, mpc96H, Tlr2, Mgat4b, Sptbn1, Tm6sf2, Ehmt1,
Mbtps1, Kcne3, Apobec1, Fmo5, Oxtr, Setd1a, Eif4e3, Ffar4, Pex3, Miga2, Col6a3, Dusp26, Cmklr2, Nsun2, Mecp2, Ghr, Phf8, Dars2, Angptl4, Pon3, Abca1, Gcgr, Pdzk1, Kif13b, Apoa1,
Prkar2b, Nos3, Ak4, Ces1d, Lepr, St18, Lipa, Tbc1d10a, Lcat, Aifm3, Tars3, Pcsk9, Actb, C1qtnf2, Rnf130, Ube3b, Trmt10a, Apob, Serpina12, Mtor, Brd7, Ap2a2, Lrp6, Fam234b, Lncenc1,
Sec24a, Glra4, Bbs4, Soat2, Sirt3, Cyp27a1, Orm2, oed, Gpr12, Lpl, Nr1h3, Fbf1, Ppard, Hells, Hsd11b1, Sidt2, Slc16a2, Dbn1, Fhip2b, Galnt11, Lpin1, Optn, Ct45a, Fto, Gm20646,
Ampd2
